Organism: Mus musculus
Source: Alliance of Genome Resources disease annotations
Evidence codes: IEA electronic annotation

Associated genes (22):
- Atxn3 (ataxin 3): implicated via orthology, IEA based on ATXN3 (Hsa)
- Ppp2r2c (protein phosphatase 2, regulatory subunit B, gamma): implicated via orthology, IEA based on tws (Dme)
- Itpr2 (inositol 1,4,5-triphosphate receptor 2): implicated via orthology, IEA based on Itpr (Dme)
- Itpr1 (inositol 1,4,5-trisphosphate receptor 1): implicated via orthology, IEA based on Itpr (Dme)
- mt-Atp6 (ATP synthase 6, mitochondrial): implicated via orthology, IEA based on ATP6 (Sce)
- Atxn7 (ataxin 7): implicated via orthology, IEA based on ATXN7 (Hsa)
- Top1mt (DNA topoisomerase 1, mitochondrial): implicated via orthology, IEA based on TOP1MT (Hsa)
- Cacna1g (calcium channel, voltage-dependent, T type, alpha 1G subunit): implicated via orthology, IEA based on CACNA1G (Hsa)
- Thap11 (THAP domain containing 11): implicated via orthology, IEA based on THAP11 (Hsa)
- Tbp (TATA box binding protein): implicated via orthology, IEA based on TBP (Hsa)
- Atxn1 (ataxin 1): implicated via orthology, IEA based on ATXN1 (Hsa), Atx-1 (Dme)
- Nptx1 (neuronal pentraxin 1): implicated via orthology, IEA based on NPTX1 (Hsa)
- Atxn2 (ataxin 2): implicated via orthology, IEA based on atx-2 (Cel)
- Samd9l (sterile alpha motif domain containing 9-like): implicated via orthology, IEA based on SAMD9L (Hsa)
- Ppp2r2a (protein phosphatase 2, regulatory subunit B, alpha): implicated via orthology, IEA based on tws (Dme)
- Ppp2r2d (protein phosphatase 2, regulatory subunit B, delta): implicated via orthology, IEA based on tws (Dme)
- Kcnc3 (potassium voltage gated channel, Shaw-related subfamily, member 3): implicated via orthology, IEA based on KCNC3 (Hsa)
- Ppp2r2b (protein phosphatase 2, regulatory subunit B, beta): implicated via orthology, IEA based on PPP2R2B (Hsa), tws (Dme)
- Atxn2l (ataxin 2-like): implicated via orthology, IEA based on atx-2 (Cel)
- Atxn1l (ataxin 1-like): implicated via orthology, IEA based on Atx-1 (Dme)
- Rab3a (RAB3A, member RAS oncogene family): implicated via orthology, IEA based on RAB3A (Hsa)
- Itpr3 (inositol 1,4,5-triphosphate receptor 3): implicated via orthology, IEA based on Itpr (Dme)

Further genes annotated to more specific terms (49):
Th, Pld3, Gfpt2, Camta1, Tgm6, Vps11, Afg3l2, Tbpl2, Sptbn1, Pnpt1, Atxn10, Zfhx2, Elovl5, Tmem240, Slc18a2, Dnmt1, Afg3l1, Becn1, Gfpt1, Pum1, Sptbn2, S100b, Cacna1a, Zfhx4, Kars1,
Fgf14, Eef2, Atn1, Nop56, Prkcg, Kcnd3, Pdyn, Rere, Zfhx3, Atxn7l2, Bean1, Mme, Stub1, Elovl4, Dab1, Tbpl1, Trpc3, Ttbk2, Grm1, Tardbp, Ccdc88c, Sptbn4, Fat2, Sptb

Disease: autosomal dominant cerebellar ataxia
A cerebellar ataxia that has material basis in autosomal dominant inheritance.
Identifier: DOID:1441
Parent terms: is a autosomal dominant disease; is a cerebellar ataxia
Child terms with annotated genes: spinocerebellar ataxia 5 (4); spinocerebellar ataxia 1 (1); spinocerebellar ataxia 2 (2); spinocerebellar ataxia 6 (1); spinocerebellar ataxia 4 (3); spinocerebellar ataxia 7 (2); spinocerebellar ataxia 10 (1); spinocerebellar ataxia 11 (1); spinocerebellar ataxia 12 (1); spinocerebellar ataxia 13 (1); spinocerebellar ataxia 14 (1); spinocerebellar ataxia 15 (1); spinocerebellar ataxia 17 (3); autosomal dominant cerebellar ataxia, deafness and narcolepsy (1); spinocerebellar ataxia 19/22 (1); spinocerebellar ataxia 21 (1); spinocerebellar ataxia 23 (1); spinocerebellar ataxia 25 (1); spinocerebellar ataxia 26 (1); spinocerebellar ataxia 27A (1); spinocerebellar ataxia 28 (2); spinocerebellar ataxia 29 (1); spinocerebellar ataxia 31 (2); spinocerebellar ataxia 34 (1); spinocerebellar ataxia 35 (1); spinocerebellar ataxia 36 (1); spinocerebellar ataxia 37 (1); spinocerebellar ataxia 38 (1); spinocerebellar ataxia 40 (1); hypomyelinating leukoencephalopathy (2); nonprogressive cerebellar ataxia with mental retardation (1); dentatorubral-pallidoluysian atrophy (2); spinocerebellar ataxia 27B (1); spinocerebellar ataxia 44 (1); spinocerebellar ataxia 45 (1); spinocerebellar ataxia 46 (1); cerebellar ataxia type 42 (1); cerebellar ataxia type 47 (1); cerebellar ataxia type 41 (1); cerebellar ataxia type 43 (1); cerebellar ataxia type 48 (1); Machado-Joseph disease (7)
